Organism: Mus musculus
Source: Alliance of Genome Resources disease annotations
Evidence codes: IEA electronic annotation

Associated genes (5):
- F2 (coagulation factor II): marker via orthology, IEA based on F2 (Hsa)
- Mbl2 (mannose-binding lectin (protein C) 2): marker via orthology, IEA based on MBL2 (Hsa)
- Bche (butyrylcholinesterase): marker via orthology, IEA based on Bche (Rno)
- Ada (adenosine deaminase): marker via orthology, IEA based on Ada (Rno)
- Ache (acetylcholinesterase): marker via orthology, IEA based on Ache (Rno)

Disease: leptospirosis
A primary bacterial infectious disease that involves systemic infection, has material basis in Leptospira, which is transmitted by contact with water, food, or soil containing urine from the infected animals. The infection has symptom jaundice, has symptom chills, has symptom fever, has symptom muscle pain, and has symptom hepatomegaly.
Identifier: DOID:2297
Synonyms: cane cutter fever; Fort Bragg fever; leptospira canicola infection; leptospira canicola infections; leptospiroses; leptospirosis canicola
Parent terms: is a primary bacterial infectious disease; is a Spirochaetales Infections; is a Gram-Negative Bacterial Infections
